TMEM30B
Homo sapiens, Enrichr library BioPlex 2017

Set type: proteins that physically interact with the named protein or belong to its complex
Resource: http://bioplex.hms.harvard.edu/

Genes (78):
ACVR1B, ADGRL1, APBB2, APP, B4GALT1, C1QL1, C1QL4, C3orf52, CA12, CD276, CDC50A, CDHR1, CELSR2, CELSR3, DSC2, DSC3, EPHA7, FAM171A2, FCGRT, FGFR1, FGFR2, FGFR3, FGFR4, FUT8, GOLT1B,
GP1BB, GPRC5C, IFNGR1, IGDCC4, IGSF8, IL27RA, ITFG1, JAG2, KIAA0319L, KIRREL1, KLHL15, KLRG2, LOC100507680, LRFN1, LRRC8A, MAN1A1, MAN1A2, MANEA, MFAP3, MPZL1, NAALAD2, NECTIN2, NETO2, NUS1, OCLN,
PCDH10, PCDH17, PCDH7, PCDHGA11, PCDHGC3, PCDHGC4, PLXNA2, PODXL2, PRTG, PTPRF, PTPRS, SCARB1, SDK2, SEMA4C, SEMA4F, SGCE, SIDT2, STX4, STXBP3, TMEM143, TMEM230, TMEM67, TNFSF9, TSPAN3, TSPAN6,
TYRO3, ULBP2, ULBP3
